myopathy
Homo sapiens, Harmonizome dataset GeneRIF Biological Term Annotations

A muscular disease in which the muscle fibers do not function resulting in muscular weakness. (Experimental Factor Ontology, EFO_0004145)

Set type: biological term
Association: gene-biological term associations from literature-supported statements describing functions of genes
Measurement: association by literature curation

Genes (129):
AARS2 ACADS ACHE ACTA1 ACTC1 ACTG2 ANO5 B4GALT1 BAG3 BIN1 CAPN1 CAV3 CAVIN1 CCDC78 CFL2 CHRNE CLN3 CNBP CNTN1 COL6A1 COL6A2 COL6A3 COL9A1 COL9A2 COL9A3
CRYAB CRYBA2 CXCL10 CYP17A1 DES DMPK DNAJB6 DNM2 DNM3 DYSF ETFDH EYS FAM111B FDX2 FHL1 FKRP FKTN FLNC GFER GNE HLA-DRB1 HMGCR HNRNPA1 HNRNPA2B1 HRAS
HSP90AA1 HSPG2 IBA57 IGF2BP1 IL1B ISCU ITGA7 ITPR1 KBTBD13 KLHL40 KLHL9 LAMP2 LMNA LPIN1 MAMLD1 MATR3 MEFV MEGF10 MT-CO2 MT-CO3 MT-CYB MT-TE MT-TF MT-TK MT-TL1
MTM1 MTMR14 MYH14 MYH2 MYH7 MYH7B MYOT NCAM1 NEB NEFL NFKBIL1 NOS1 NOS2 OBSL1 OPTN ORAI1 PDCD5 PHKA1 PNPLA2 PPARGC1A PRKAG2 PRKCA PRKCH PRKCZ PTBP1
PTPN22 PUS1 RBCK1 RNR2 RYR1 SARS2 SCN4A SELENON SLC25A4 SLC2A4 SLCO1B1 SOD1 SPTAN1 STAC3 STIM1 TARDBP TIA1 TK2 TMEM43 TNFRSF1A TNNT1 TPM2 TPM3 TRIM28 TRIM32
TTN TWNK VCP VMA21
